Ochrobactrum sp. T63: curated Gene Ontology annotations
Source: UniProt-GOA
Evidence codes: IMP mutant phenotype

hydrolase activity, acting on ester bonds (molecular function, GO:0016788)
- aidH (AB hydrolase-1 domain-containing protein): enables, IMP PMID:20525860
